Organism: Homo sapiens
Source: Enrichr library Rummagene signatures
Set type: gene sets mined from supplementary tables of open-access papers
Resource: https://rummagene.com/

Labelled down (16):
AGT, COL5A2, DHRS3, ELANE, HNMT, IGFBP5, LIAS, MVD, PEX7, PRKCE, PSMB3, PSMD5, PSME1, SLC2A1, SNAI1, SPARC

Gene set: PMC9538974-JCB 202111137 TableS3.xlsx-AD16 EX527 Down Genes GO BP-Unnamed 28
Study: PMC9538974
